Factor: SFPQ (splicing factor proline and glutamine rich) (part 5 of 6)
Species: Homo sapiens
Database: GTRD 20.06
Method: at least one ChIP-seq meta-cluster of the factor in the promoter, -1000 to +100 bp from the transcription start site

Bound genes, continued:
ZFTRAF1, BACE1, ACADSB, ZFP2, ENSG00000237821, SDCBP2, ENSG00000258474, ENSG00000279811, ZBTB7C-AS2, PHIP, LPIN1, SKP1, C12orf56, CIMAP1D, CNTN1, AC012358.3, ARAP2, AC012564.1, ENSG00000250076, NEMF, TPM3, ELAVL4, FAM220A, CCT7P2, AL353803.5,
ATP13A2, PPOX, SLTM, RFC3, MTFR1, OXR1, ENSG00000272762, LUC7L2, FGFBP3, TGFBRAP1, MYH11, PCDHGB4, BCAR4, ENSG00000250038, ENSG00000229715, C5orf63, RPSAP70, OR2AT1P, TMEM242, DLGAP4-AS1, TRBV23-1, GABBR1, ITGA9-AS1, OR2W1, ENSG00000271598,
AL513321.2, FGF23, ENSG00000267268, ENSG00000232920, ENSG00000237089, DIABLO, ENSG00000232654, ENSG00000233962, ENSG00000258741, SSX1, SNHG19, PXMP2, ITPR1, ENSG00000233797, ENY2, ENSG00000206417, ECPAS, ENSG00000259347, ENSG00000279633, KHDC3L, POLR1G, MGAM, MBD5, TRIM36, STOX2,
LOC101928924, TMEM70, PROSER1, SLC20A2, LYST, KRT73-AS1, IZUMO1, RCC2, BOC, EIF3K, RPS5P2, ENSG00000232104, CERT1, ENSG00000258125, RFX3, MYOM2, DDX10, CYFIP2, ENSG00000253385, H2AX, EXOSC4, PTMS, PLEKHG3, TACO1, KIAA0319L,
DPY19L2P4, ENSG00000226355, RPL7AP56, DNAAF5, ETFRF1P1, YWHAZ, HSD17B1P1, FBH1, AC026462.4, ASS1P14, ZKSCAN2, PLCB2, MRGBP, ENSG00000254427, ENSG00000178882, PFKFB3, PCDH9, ENSG00000235494, RDX, MICOS13, ENSG00000242953, SETD4, RBM6, RORA-AS1, ENSG00000212743,
VDAC2P4, CFAP95-DT, ENPP5, AC073389.3, KCNE3, ENSG00000239332, ZNF566-AS1, ATP2C2, TEX2, ENSG00000271220, EFCAB10, AL031599.1, AL031717.1, VPS35L, LINC01145, PMS2P4, KIFAP3, RNU6-976P, NAV1, TMC5, AAMDC, RNU6-231P, LINC00680, PLK2, ACP2,
RNU6-518P, VPS9D1, LOC105372832, SSX18P, KDM4A, HCG9, AC018761.3, ENSG00000196605, SLC4A9, ENSG00000283669, ENSG00000269303, RPL23AP31, AC006116.9, TIMM8A, AC004241.3, MRPL52, CDC7, LINC02914, BTNL8, ENSG00000258982, THAP7-AS1, NPAT, ENSG00000249359, AAK1, ENSG00000283224,
LSM8, AC011369.1, TTLL7, PTOV1, ANKFY1, RPUSD3, FBXL7, TAB2, ALDH1L1, DHRS4-AS1, ENSG00000243014, TOP1, AC010894.3, PTP4A1, RPL37A-DT, GOT1-DT, LRRK1, ENSG00000278050, SCARB1, FYN, RPL17P23, PSMA4, SF3A1, PARD6B, GFAP,
CARM1, ENSG00000257407, ADAM11, ITGB3, AC020978.4, TRAC, ENSG00000241815, AL353581.1, ENSG00000265179, DDX1, CDK5RAP2, PIGM, ENSG00000204055, ENSG00000259692, LINC02965, ENSG00000254635, ENSG00000267629, DNAJC16, STN1, CCNA1, ISG20, CYB5R5, LRRC41, CCDC162P, APOE,
MRPS25, AL513128.1, SLC11A2, PLXNB2, ARFGAP1, AC025442.1, FAM107B, TCEAL9P1, GDNF, ENSG00000219529, YY1AP1, SLC39A8, SLAMF6, C1QTNF1, ENSG00000251550, NAMPT, ENSG00000124224, ZBTB22, AMPH, MARCHF6, AC106886.3, TSC1, PPP1R18, MTCL1, RGS9,
SULT1A1, LUC7L, FYB1, RIPOR2, RNU6-193P, SNORA10B, IFNE, AP003465.2, LOC729707, TSNARE1, ENSG00000223746, PGLS, RRP1, LOC285638, TMEM129, RNU5E-4P, RPS2P7, AC022140.1, DCST2, AC079949.1, SPHK2, DCUN1D4, BRINP3-DT, BAP1, METTL18,
CATSPERQ, CRCT1, AC079907.1, AC090970.2, ENSG00000228217, RNU6-1273P, NOX4, PCDHGB2, ENSG00000234898, IDH3A, MAPK8IP3, RNU6-198P, ENSG00000218749, RN7SL791P, ENSG00000231346, AARD, CORT, ENSG00000271677, CEACAM1, AC026333.3, SHB, AC010196.1, GATC, PKNOX1, AL135905.1,
MIR548AA1, ENSG00000271600, GCSHP5, USP41P, KDM2B, LOC124903026, RPL9P17, MTERF4, TMEM230, AC008067.1, LOC105374971, SAP18P3, AC097451.1, POTEE, RN7SL313P, SNX11, TSC22D1, DCTN4, MTARC1, PKIB, JMJD4, AC026719.1, ENSG00000223812, TRAPPC4, ENSG00000250770,
ZHX1-C8orf76, ENSG00000259286, FAM242A, GASK1B, LOC124901196, EIF2AP1, LINC02357, DPYSL3, EIF4A2, DNALI1, ENSG00000250562, AC135012.2, SLC38A4-AS1, CRYBG2, MPDZ, RNA5SP400, ENSG00000259228, VHL, ENSG00000279362, IQCE, ITM2C, MIR6855, L3MBTL3, MAGT1, RNU4ATAC9P,
SIK3, DNAH5, RPL31P52, SAP18, FOXJ3, AGBL1, CHD8, ENSG00000279023, ANKRA2, SNW1, PLLP, CTSD, LOC105370997, AP001434.1, SLC25A39P2, CIAO2B, METTL6, ZNF148, ENSG00000236420, MTA3, AOC1, PKD1P6, SUPT16H, CLASP2, ENSG00000248491,
PREPL, RPL6P31, PPP4R2, RPL7L1P8, LRRC28, HYLS1, ZWILCH, AC132872.1, RPL7P48, SNORA72, AL133551.1, MGAT4C, FLVCR1-DT, CENPM, ENSG00000263020, SLC2A10, LOC102723341, GNL3, AC012313.5, TIAM1, ABI1, LINC03084, AK3P3, AC021422.1, ENSG00000270598,
CD68, RHOBTB1, HFE, VBP1, LINC02287, ENSG00000230043, CLDN11, ENSG00000229931, ENSG00000272677, ENSG00000235424, TYRO3, ZNF875, NUDT19P5, AL356488.2, ENSG00000237584, ENSG00000176243, PRDX6, AC091231.1, CELF6, RPL31P17, LINC01391, ENSG00000225742, CEMIP, ENSG00000227615, HSPA1A,
ZNF397, UQCR11, IWS1, SYT12, NBN, RPL23AP61, KLHL7, PCSK1N, ITM2B, DTWD1, MRPL21, ENSG00000250939, TPT1, CFAP418, EMC2, TGIF1, ODAD3, MIR8052, LINC02242, IL17B, AC005225.3, GALNT10, SEMA6A, ENSG00000230952, ENSG00000242337,
AC091588.1, ENSG00000274832, LINC02777, STK35, ENSG00000260113, RPS12P9, MIR4428, SNORD48, EEA1, WRAP53, AKAP1-DT, ENSG00000253391, AL157709.1, LINC03152, AC012456.1, ARLN, CTR9, ENSG00000270802, ENSG00000280305, TMED1, ENO1-AS1, LOC102724710, Z92544.2, RAD9A, MAP2K7,
ENSG00000255977, ARL13B, MRPS18B, EPCAM, ARID2, ABCA2, ENSG00000262831, ADGRG1, CA5A, RNU7-113P, ENSG00000258569, RAPGEF3, C5orf22, ENPP7P8, LOC105371574, DNM2, PAPPA, MIR3187, ENSG00000132204, ENSG00000226520, ENSG00000231188, TMED7, TMEM97, NDRG4, RPH3A,
GPI, AC091965.1, H4C16, MIR1224, ENSG00000238188, HPGDS, AMHR2, XKR4-AS1, MIR6769B, ALDH2, PKIA, NSMCE1, AJUBA, LERFS, ZNF648, ENSG00000275011, HCG18, ENSG00000217241, PTPRG-AS1, RBM33, TTYH2, CPZ, TBC1D8-AS1, MIR561, ELL,
CHMP5, XPO5, CACNA1H, CD9, PHC3, COL22A1, MSMO1, SPATA22, FRG1FP, REXO2, ZNF407-AS1, SLC25A36, CCT6P1, RNU6-584P, NDUFC1, MT-TA, LOC124904585, NUDT22, ZNF346, NOL7, H2AC8, UBA5, BMP4, AUP1, MIR3132,
ENSG00000255967, ATP6V0E2, HEXIM1, MRGPRG-AS1, MIR106AHG, TMC4, AFF4-DT, WWP1, ENSG00000232063, BACE2, SNORD100, RAB4A-AS1, ENSG00000242151, OPRM1, LINC01586, ENSG00000250666, RAPGEF1, CATSPERB, RN7SL594P, COX5B, FASTKD2, ZNF510, MRFAP1, ENSG00000236021, TLCD3A,
AC015845.2, ENSG00000230313, SUN1, RPL22P7, HS1BP3-IT1, PPAN, KRT18P35, POLD3, RAF1, OR2B6, HLF, ENSG00000271495, RPS15AP25, ENSG00000231808, SYT11, ZNF227, MTND1P5, C10orf53, AC015908.4, PLAGL1, VASH1, ESPN, TIPRL, NECAB1, DCLK3,
ACTG1P22, CHN2, ENSG00000254387, ENSG00000260608, CHID1, ENSG00000278678, IRGM, ENSG00000230121, ENSG00000251001, HSD17B1-AS1, CCDC18, CHTF18, BFSP1, AC005387.2, DYRK2, SERTM1, TRABD, PIP5KL1, RNU2-2, ENSG00000279742, SLC4A4, ACTR3, GRID2, CAMKK2, MIR5582,
ZSWIM9, RNA5SP246, WDR54, TCEAL9, SRD5A1, CST5, ZSCAN23, SMARCAD1-DT, ENSG00000231747, ENSG00000228519, H1-4, AC002401.3, FKBP9, LTBP2, LCAT, MIR4749, ENSG00000229413, MIR6508, VCL, ENSG00000228547, ENSG00000279096, ENSG00000279334, AC005323.1, SHOC2, ATP2B1,
ENSG00000275948, ADAMTS10, ENSG00000251018, ENSG00000271340, CNP, OGFRL1, RAP1A, INF2, LUZP4, NDUFA3P6, TM4SF18-AS1, AC024579.1, ST20, ENSG00000279584, TBC1D10B, ACVR1B, SPOPL, UGDH-AS1, SIX3-AS1, CNPY2, DOCK2, ENSG00000234648, NMT1, ENSG00000235147, ENSG00000280181,
NEU1, ZFYVE21, TEX9, ZEB2-AS1, AC092720.1, ENSG00000172148, RPL19P21, OR11A1, ERCC2, TTC21A, LINC00857, MISFA, MRGPRF-AS1, DMTF1-AS1, ENSG00000188765, IFT80, AP002812.5, MX2, SEC24C, AL360181.4, AC009097.3, RNVU1-4, PCSK2, MIR488, RNU6-633P,
ZNF33B, ENSG00000200488, LOC100421842, RGL1, ENSG00000204053, IFT22, TOP1MT, RNU1-23P, RN7SL198P, SLC12A2-DT, LCE5A, NUMA1, RPL21P99, MORC1, SLC4A3, ENSG00000258802, NR2F1, SLC12A1, ZFYVE1, ENSG00000250816, LINC02055, DCAF4L2, ANKRD13C, RPL21P50, BACC1,
DNAAF10, LINC01591, ZNHIT6, NPAS3, TYMSP2, ECH1, TFG, CALR3, RARRES2P10, SPPL2A, ENSG00000283321, LINC00619, NUCKS1, RPL8, AC131159.1, ANP32A, PLCXD1, ARL14EP-DT, HSPA5, TMED10, AC134407.1, ENSG00000277977, CYTH1, ENSG00000223617, ANKRD7,
TMEM63B, ENSG00000260624, MIR5194, GK5, NDE1, ENSG00000235129, LRIG1, ENOPH1, LINC01467, AC026950.2, CDCA5, ENSG00000253665, LOC124900538, ENSG00000235351, ENSG00000234644, GLCCI1, OLFML1, ENSG00000227722, OPLAH, QPCT, RC3H2, ADGRA3, SULT1E1, AC005586.2, ENSG00000228262,
AC007563.2, MMP19, PLS1, SNUPN, AC009970.1, AC018946.1, EVPL, SLC24A3, RNU6-558P, ZFPM2, CZIB, USP28, NREP, CES2, ACTL7B, RGL4, APBA1, SEC24B, TMED8, ACTG1, CBX3, CEP57, MIR4753, ZBTB9, ENSG00000227036,
VTCN1, ENSG00000273612, CIC, SLC23A1, ACP6, ZFX, AC003070.1, PDPR, COG6, SPIDR, TNXB, POLR3E, BMPR1A, ENSG00000273784, ARHGEF19, AC005046.1, PAN3, ENSG00000226944, FBF1, LTA4H, UBBP4, COL4A3, DECR1, CH25H, RFC5,
ATP2A2, AC016737.1, FOCAD, RBPJL, AC134682.1, MKKS, RPL23AP43, RPL10A, UTRN, LINC02611, AC097173.2, MPHOSPH10, ENSG00000244265, C3orf62, ACSBG1, EXOC4, RBBP7, NBEAL2, ENSG00000258743, COA6, SAP30-DT, SSB, FXR2, NIFK, AC131159.2,
GRIN2A, HSD11B1L, ENSG00000251273, FOXP2, GDAP2, CARMIL1, BLOC1S5-TXNDC5, GATM, REDIC1, GNG11, SLC25A6, ENSG00000278026, ENSG00000279162, AC091180.3, HEATR5A, MEIOB, DPCD, ENSG00000267640, AC100830.2, PPP1R37, HSPE1P24, PRICKLE2-DT, RING1, KMT2E, GLOD4,
MEF2D, KANSL3, ETNPPL, ENSG00000253683, FAM174C, ADAMTSL4-AS2, RNU6-341P, CAMK1, HRH1, CSTPP1, RPL7L1, COMMD5, SNHG11, FMC1-LUC7L2, AC078788.2, RN7SL569P, CRHR2, NRF1, TFIP11, ENSG00000241907, MALL, KRT79, AC012409.1, ASAP1-IT2, MYO6,
DGKD, HPF1, GTF3A, TMOD2, PRAC2, CCDC142, WDR76, VWA8, AL358335.2, RPL7AP31, PSME3IP1, ENSG00000229703, ENSG00000257199, POLR2C, MIR4477B, SAPCD2, RNU6-469P, PRPH, KRTAP17-1, AC025918.1, STRADB, LINC00605, RDH10, KANSL1, MED10,
CEP72, DUX4L37, SLC52A2, AC018866.1, KIAA1586, RBAK, PRDM6, TBC1D10C, ENPP2, ENSG00000283580, DDX17, ENSG00000261884, RNVU1-15, PALS2, LOC100129422, RTEL1P1, LOC124903101, ZNF730, ATP2B2, RNU6-343P, PDK1P1, THOC2, MED29, RN7SL296P, CFAP45,
LINC01523, GALT, SLC13A2, HNRNPUL2-BSCL2, AKR1C1, EBF1, IFT172, CDKN2B, AKR1C3, ZFP64, PCNA, ATAD2, VSIG10, TDG, SRD5A3, AP001107.4, FSTL1, TM4SF20, GATA3-AS1, UBE2L5, AP000893.2, H3P17, ENSG00000253919, RPL32, ENSG00000219487,
AP003086.1, LOC100129616, AL033381.2, VAV2, ENSG00000213568, ENSG00000249786, HSPA4, EIF4E3, HNF4A, ENSG00000258535, ENSG00000249755, IL12RB1, TRAF3IP3, PXYLP1, ENSG00000224585, ENSG00000283430, ATXN7, LINC00921, RN7SL250P, AP000553.3, ENSG00000260352, ENSG00000166272, RPL21P1, AC007463.1, MESP1,
ENSG00000243593, NDUFB9, AC025187.1, ENSG00000233537, UBXN8, ZNF471, OTOP3, LINC01281, ENSG00000259577, Metazoa_SRP, ZHX3, SOCS2, H2BC5, ELOVL7, ENSG00000234773, ENSG00000242444, BORCS7, ENSG00000213630, AC016526.4, SLC3A2, LSP1P2, ENSG00000213082, SPATA17, PGBD4, CFAP58,
ENSG00000224352, ENSG00000279550, AL352955.1, HNRNPA3P10, ENSG00000270917, RBM3, FGFR1, TRBJ1-5, SEC62, POPDC1-AS1, PCDHB2, ENSG00000279512, CUX1, MRPS28, AC103739.1, MIR1302-8, LINC02213, ANKRD26, PIAS3, OR7C2, POLR2J4, UBA52, NDUFA10, AC091814.1, AC073133.1,
G6PD, ENSG00000279850, MDC1, ICA1, ENSG00000249798, ENSG00000217783, NNAT, LOC100419928, RPL10AP2, LRRC69, NEURL1-AS1, AC125257.1, SND1, RIC3, GJE1, ENSG00000243583, ABHD17C, APOLD1, ZNF665, ENSG00000273628, CYP4F22, NOL4, UCP2, ADARB2, VCPKMT,
RFKP2, RHOA, ENSG00000254929, METTL3, ENSG00000235354, ENSG00000267751, RABGEF1, UBXN7, SLC41A1, LINC01012, CMTM3, EIF2B4, HLA-DMA, OR5AC4P, ZCWPW1, PTPN2, TRIM63, LOC101930276, PDCD2P1, ENSG00000229766, LRP5L, OTUD7B, MT-ATP6, ENSG00000257384, AC012213.4,
RPL14, ENSG00000255541, AL139287.1, DUX4L35, WASHC3, RBPJ, NADK2, ATXN7L3B, RNU1-154P, ENSG00000278962, TSPAN9, PRPF40A, FBXL19, DDX19A, KCNK1, POMT1, MYL5, HHIP, MBNL1, ENSG00000235655, PATL2, AC009229.2, ENSG00000232098, MAGEE2, ENSG00000234534,
H4C6, ENSG00000260668, AC068580.1, LHX3, CDIP1, PSENEN, LINC01612, ZNF26, AP005901.2, LINC01602, PLD1, FER1L6-AS1, LINC03063, E2F3, RGL3, LRRFIP1, HNRNPA1P27, SNORA13, OR6C74, AC004973.1, MTIF2, ATP2B4, ENSG00000272502, PPM1A, LOC100288001,
PCLAF, SEC11A, RNU6-216P, EMSY-DT, RAET1E, ITGB1, ENSG00000232824, IARS1, HSPB6, ENSG00000269469, HOTAIR, APEH, H2BC6, PITRM1-AS1, ENSG00000227001, MIR587, ITK, LINC00862, PPP1R42, TEX14, PFDN1, ENSG00000266899, LOC124900838, LOC105375743, MIR4449,
PANX1, ENSG00000217135, ENSG00000274409, H3P15, LBX2-AS1, ENSG00000223475, MRPS7, ENSG00000264668, AP003472.2, TUBA1B, LINC03122, TTPA, AC090116.1, PRELID1P1, FDFT1, SMO, GINS1, AC091212.1, CLEC4OP, UNC119B, FTLP19, GLIPR1L1, CTDP1-DT, ENSG00000231802, LHFPL3,
RPL13A, ENSG00000244879, PRSS38, ENSG00000255073, AC115618.1, HSD11B2, AC133550.3, MAPK4, ENSG00000233396, AC084398.2, AC087855.2, CREB3L4, ATOX1, RPS3AP24, SLC7A8, PBX1, ENSG00000236281, DDI2, GPC5, SCAPER, MTPAP, SLC9A1, LINC01435, AL512274.1, CSE1L-DT,
AC074029.3, ENSG00000261719, SNX2P2, DICER1, AC005225.2, GABRD, DHRS13, ENSG00000251954, ARHGAP9, ENSG00000226745, PSMC1, RAB2B, RNFT1, DDX20, RPL7AP11, AC020656.2, TRIM59-IFT80, CAD, ZZZ3, RAB14, AC009812.1, ENSG00000255517, POP7, OMA1, MILIP,
RPL24P5, RUMY2, AC083843.2, PKP4, DRC11L, CCDC24, SVIL, GABRB2, ENSG00000254687, CENPC, UXS1, MEF2C, AL136307.1, CAT, EHBP1, WTAP, ADCY8, DYNLT2, NIFKP2, AL033504.1, PRRC2B, ENSG00000213761, TRAF1, MTIF3, UBE2E2-DT,
KAT2A, MIR4757, RNU6-37P, ENSG00000228288, RNU6-855P, RPS13P3, ENSG00000182621, PSMC1P2, MIR4451, PRMT7, RNA5SP166, LOC105370532, ENSG00000205464, COASY, ZFAND3, CAMKMT, ENSG00000258282, RPLP0P6, EIF1B, ENSG00000172746, GPR149, CIAPIN1, ENSG00000254215, TCIRG1, ENSG00000267184,
H3C8, TMEM30A-DT, KDSR-DT, MIR523, ENSG00000249490, GYG2, AC008121.3, ENSG00000261348, MIR548A1, LINC02818, AHSA2P, ENSG00000225463, SULT1D1P2, ENSG00000235857, ATP6V1G2-DDX39B, AC139887.4, AL359851.1, AC005332.4, MAP3K9-DT, RN7SL535P, MCM10, RN7SL18P, BMP3, AL355526.1, DPH7,
RPS12P6, KIF4B, BEND3, CEBPZOS, VPS51, GCFC2, HMGA2-AS1, SCG3, AC034223.2, CDHR2, ZC3H12D, ENSG00000279940, AC008992.1, ENSG00000248216, AC079684.1, AC068789.1, MIR4445, MRGPRG, MIRLET7I, COG7, COL12A1, LINC00355, AC084824.5, TSPAN4, FASTKD1,
DCAF6, RNA5SP271, SNCB, PLAG1P1, ELP2, PRKAR2A, RNA5SP274, ENSG00000259304, EMB, RNU5E-9P, PBRM1, ZNF676, AC005828.4, ST6GAL1, MAN1B1, HMGN1P14, COLGALT2, LINC01227, HOTAIRM1, LOC100288241, HTR5A, IL5, ENSG00000220204, ENSG00000255958, GCN1,
VXN, ENSG00000249565, SUPT5H, ARHGAP15, EIF3B, MRPS30, ENSG00000215493, SCARNA14, PIWIL1, ENSG00000250030, USP10, USP34, MTHFD1, LINC01354, APEX2, ENSG00000224869, NCBP1, ENSG00000213946, AC037487.1, AGPAT2, AC007389.5, ITPA, B3GALNT2, AMER3, PSMD7,
UFC1, RPL34P24, RPP25L, STAG3L3, GATA1, PEBP1, CNBD1, ATP6V1D, ITSN1, SACS-AS1, ENSG00000271680, ABCC6, UBE2N, AL513323.1, ENSG00000220660, MRM1, RNU6-239P, LINC02166, ENSG00000268790, ENSG00000259346, IL17RA, ENSG00000226781, ILK, LMNA, ENSG00000276678,
FIGNL1, C17orf58, ENSG00000250966, ENSG00000277413, GRAMD2B, ZNF702P, RPL17P8, HOXD4, ENSG00000272002, COL14A1, CDKN2AIP, GRK5-AS1, ENSG00000249098, EWSAT1, ENSG00000237874, ENSG00000239254, CIBAR1, UBE2DNL, KRT7, LOC124903031, MARVELD1, TXNL4A, LINC02074, TXNL1, MCEE,
ENSG00000227685, MARCHF11, TSNAX, PCMTD2, AC009154.2, COQ6, GPS2P2, TSSK6, TIAL1, ENSG00000240535, ATF5, PPL, IL23A, RNU4-13P, RTN4, KRT19P1, ZNF581, MIR377, BZW2, DENND6A, MEX3B, ENSG00000232999, RN7SKP76, MARCHF7, ADD2,
ENSG00000227248, LOC105372703, ORC5, ENSG00000274688, RABGAP1L, SCNN1B, PPEF2, RN7SK, IRF3, PIK3R2, ENSG00000274295, DLL1, MAP2, NAPEPLD, CHCHD1, ENSG00000272195, ENSG00000230161, ATG16L2, ARMH4, FRMD5, C10orf113, PITX2, RNU6-1101P, AC092634.4, RPS15,
MORF4L1, SEPTIN11, UBTF, LOC124900277, PIGG, AC105271.1, RPL24, AL513412.1, BTNL9, ARMC3, ANKRD62P1, KDM3B, SOCS5P1, RPL7P17, AC138811.1, ENSG00000269038, LIMD2, AC005597.1, GGCTP1, RBBP8-AS1, NPPA, SULT1C2, RNU1-109P, FLAD1, PEF1,
ARHGAP28, PDZRN3, APRG1, ENSG00000234705, RPL36P12, AC002059.1, RARS1, GEMIN6, TSC22D2, RUFY1, PRDM8-AS1, BCAP29, GNA11, MRPL16, CCNF, NEK6, PABPC1, PRKAG2, LUC7L3, HTATSF1, FKBP7, PCYT1A, OR4N2, STAT6, LINC02299,
ENSG00000243287, TRIM11, ENSG00000233377, GDF11, BANCR, CLN8, ARRDC3-AS1, CUL1, MIR7150, PIEZO2, NPPA-AS1, PSPH, GCNT3, NRBP1, ATM, PATE4, LSR, CCNDBP1, TBX2, SELENOO, KYNU, DNAH7, CEND1, DNAH10, CD81-AS1,
RN7SL51P, RPL35A, ENSG00000236583, AL049840.6, IVNS1ABP, ENSG00000283133, RPL23P6, ZNF668, LEF1, C1S, FSD2, GAB1, CTXN3, ARHGEF40, DRAM2, AASDHPPT, ENSG00000275294, ZNF213, LTBR, ENSG00000175170, AC106795.5, NPM1P23, AC002511.2, ENSG00000270890, DLEU2,
AF015720.1, TRIM25, CNBD2, CERKL, AL354984.2, ENSG00000250850, ENSG00000260664, CEP131, TBC1D15, PLCG1, HAR1B, AL008638.4, ARPC1B, LITAF, NOL8, MTURN, ANKRD36C, SNORD58B, ACTG1P25, CBX3P2, AC093725.2, ENSG00000283228, CA10, ENSG00000222439, ENSG00000278543,
IDE, ENSG00000241112, CSAD, GNL3L, PRSS22, AP006295.1, RNU6-456P, TPRKB, RPL34P27, ZNF8-ERVK3-1, MAP3K20, NXF1, BTG3, AL137071.1, MIR517B, AC025437.4, ZNF627, LRIG2, CEP164, PWP1, BIN3, DHX32, RPL7P29, COG4, ENSG00000270099,
ERICH5, ENSG00000176378, REV3L, TTC3, NAALADL2-AS3, SLC12A8, TMEM183A, CCND3, MIR4710, MIR6737, EOLA1, DIDO1, ENSG00000254593, ENSG00000205596, PPA2, PCCB, RNU5E-6P, FBXO5, BCL11B, SLC15A3, MYOZ3, BCAS4, FASTKD3, GIMAP5, HMGN1P23,
C6orf136, ORC6, ZNF552, ENSG00000261717, AC100835.1, SSC4D, TMPPE, EPB42, ENSG00000226314, TENT4B, OSTC, AC103591.3, AC009133.4, STK33, RAB40B, EPB41L2, MAP3K13, GAN, LRRC40, EGFLAM, ENSG00000237642, PPP4R3B, ENSG00000235166, ELK1P1, MAPK1IP1L,
STAM-DT, TSEN15, ADCY6-DT, IGSF9, RNF183, MUC19, LOC100533677, AC008734.2, GTPBP8, ADH5, UST, SETD2, NIBAN3, TFDP1, H3C11, RPL7AP57, AC093503.1, TUBA4B, MADD, ANKRD26P3, ZNF385A, STK24, ENSG00000262304, ENSG00000226273, HDHD5-AS1,
ZDHHC24, TNKS2-DT, STX16-NPEPL1, TRBJ2-5, MED14, GGA2, IPO11, HMGB1P33, ETFA, LILRA5, ENSG00000269842, UGDH, IL10RB, TM7SF3, STARD7, GRM5P1, FTH1P2, AL022323.4, NR2C2, FAP, SGCE, ENSG00000229664, ZNF696, AP000265.1, RNU6-353P,
HNRNPF, TM2D2, ENSG00000228667, H3C4, ENSG00000260927, TRPM2, ADAP1, NPHP1, SLC6A14P3, POU2F1, ENSG00000230124, ANP32AP1, RPL10P2, KTI12, UQCRH, SHMT1, ENSG00000227028, LINC01511, GLIS2, USP18, ENSG00000261007, AC009268.2, ENSG00000225885, TRIM31, IL5RA,
DYNLT2B, JAKMIP1-DT, HNRNPC, NUP62, SLC16A1, ATP5ME, COX6B1, STAT5B, TRIM40, RAVER1, MIR2113HG, SEPTIN8, FTCDNL1, SMARCE1P3, ENSG00000254733, ENSG00000277957, CLINT1, ROBO4, BRICD5, ENSG00000280485, ARHGEF11, AC243965.2, BNIP3L, STAU2, ENSG00000245970,
NRARP, PPIH, ENSG00000213888, SYN3, SLC25A11, RSAD1, LINC01206, HNRNPDL, RADX, POLR3A, SEPTIN7, ERCC6L2-AS1, JAM3, COLQ, SLC9A4, ENSG00000233073, WDR55, MIR22HG, NDUFV2P1, AL008582.1, ENSG00000253535, FSIP2, EFNA3, SNORD104, PBXIP1,
ENSG00000219681, GATA5, MTLN, DNAAF9, PPATP1, LOC101929308, PNPLA1, U91324.1, GGT1, AEBP2, BMI1, ARL5B, RPS26P31, ENSG00000230311, THG1L, PARP4P3, AL365436.2, LINC02482, MGMT, ENSG00000254223, UPK1B, AL031186.1, BTBD6, ENSG00000225813, LHX2,
AC073896.5, SUCLG1, ENSG00000236567, LINC00457, LIG1, AC016822.1, Z99774.1, CHD2, ENSG00000273299, ENSG00000283403, PPP1R16B, PRRT1, MIR6077, RPL18P13, ENSG00000229462, ARHGAP39, CEBPZ, TSPOAP1, RSPH4A, IL6ST-DT, ARPC4, RNF13, SNRK, KLHL24, CCDC32,
ZNF583, ENSG00000229365, SLC28A2, G3BP2, AGXT2, DOCK8, MYO5A, NPC1L1, BRIX1P1, RN7SKP172, FAM13C, DNAJC25-GNG10, RNU7-51P, SDR42E2, ASIP, LINC01501, MAGEH1, ENSG00000239899, LOC124903809, AP001381.1, TOP2A, LOC124901506, LRRC72, ADAMTS3, PLOD2,
SMARCD3, SLC26A10P, COX19, ENSG00000272741, LINC00924, PDZPH1P, ENSG00000279785, SLC34A3, LINC02082, ATL3, RORC, FAM187A, HDAC11, ENSG00000231445, ARB2A, EIF4EBP2, ENSG00000278275, KCNMA1-AS1, RN7SKP17, AC007250.1, ENSG00000283618, ENSG00000271414, DARS1, ENSG00000279555, ORMDL2,
TRIM28, ANGEL1, ENSG00000226205, ZNF45, PARP15, DOP1A, SRGAP1, LZTR1, ENSG00000238029, FAM135A-AS1, PSMG4, ENSG00000268744, ENSG00000235876, A2ML1, RPL7P4, AC005021.1, ZIC5, SF3A2, ZNRD2, GCLC, ENSG00000259734, VPS13D, ENSG00000243993, CABIN1, CNTN2,
CIMIP1, ENSG00000215720, ENSG00000213303, HEMK1, NAMPT-AS1, ZNF84, NOCT, AC022167.2, ENSG00000282988, PRELID3BP4, SPAG6, RNU5D-2P, MRLN, DPH5, TRIM52, KBTBD3, PA2G4, PYROXD1, WNT8B, SLC22A11, PLA2G6, RNU5A-7P, PHTF1, SNX5, ACTC1,
ZNF367, PLCB4, SAR1A, PLCD1, NPAS4, LRRC9, H6PD, MIR4458HG, ENSG00000216307, PML, RIMS1, SH2D4A, CCS, C22orf46P, DNAH17, TRAT1, IDI2-AS1, SCN3A, GDF9, EIF2S2, OR5BH1P, PTPRG, ENSG00000215838, ENSG00000249776, ENSG00000231020,
SLC25A35, INO80C, HNRNPK, NOXO1, AL137244.1, CACHD1, RPGRIP1, RNU6-1109P, MBL1P, MRPL24, ENSG00000232994, ENSG00000251159, ENSG00000218996, MARCKSL1, CGN, MARCHF4, XYLT1, KATNIP, GPNMB, DKK3, TBC1D31, ZPBP, ENSG00000261071, EML4, PPP4R3A,
CRYM, H2BC15, ALMS1, METTL23, PLXND1, HDAC7, DCLRE1B, ARPP19, HTD2, FSCN3, GUSB, SLC4A8, MIR4254, LINC01951, NCKAP5, AC108102.1, SLC60A1, DEXI, ST3GAL3, ENSG00000279758, MTERF2, ENSG00000258491, MIR3178, ADCY6, LMX1B-DT,
RNU6-484P, MTND3P8, DDX53, HEIH, TMC8, ZNF789, ENSG00000231626, TCTN1, DBNL, HECW2, STEAP3, LZTFL1, RNU6-587P, AC108002.1, ENSG00000275017, AC002563.1, TSNAX-DISC1, YBX3, C2CD5, ENSG00000256632, ENSG00000258186, MAMSTR, RPL23AP5, AQP5, OR7A10,
ENSG00000216412, LRRC63, CAMTA1-AS3, FBXO6, USO1, ZBTB25, AP001007.2, TMC7, MIDEAS, TUBB2A, MSI2, ENSG00000272438, ENSG00000203804, ENSG00000270301, LINC02075, RAP1GAP, KCNE2, RPSAP64, RPL7AP53, DUSP11, CA3, AC253536.3, ZNF254, NFATC4, RNU6-1327P,
AC007193.2, SFTA1P, ENSG00000212717, IL18R1, PSME1, RNU6-252P, AMOTL2, ACTA2-AS1, ZNF736, TAS1R1, TRAPPC2L, ENSG00000271040, SNORD84, ENSG00000248375, AL138686.1, PDE4C, CALB1, ENSG00000271018, MIR4727, ESCO1, AL096701.3, MAP3K21, LINC00993, ENSG00000236698, CTDSP2,
NAP1L1, RNU6-1086P, ZEB1-AS1, PPP1R1AP1, UBN2, MUC12-AS1, RNU4-90P, ENSG00000223403, MESP2, ENSG00000218313, AC006946.2, AC084082.1, THSD7B, ENSG00000103200, MED20, PC, AL591742.2, RPS2P24, ALDH3B2, AC012409.3, NFIX, AC233992.3, PSMA1, MIR3663HG, TRMT61B,
GMEB1, CHEK2P2, MYO15B, DZIP1L, RPL15P16, RPL26P23, ENSG00000259869, TMEM174, GOLGA4-AS1, PFDN4, CYB5R1, ENSG00000236312, RFX8, ENSG00000261448, FNDC3A, BUD13-DT, LOC644335, LOC105377134, ENSG00000237298, RN7SL261P, AC021382.1, FTSJ3, NCAM2, NIBAN2, ACADL,
MEMO1P4, YWHAB, ENSG00000245910, MPP3, PSMD1, POLR1H, ENSG00000279143, RPS15AP3, ANG, EOGT, EFCAB3, OR8S21P, NUDC, ENSG00000233170, ERP29, YIF1B, PPM1H, XRCC6, RSRP1, NFE2L1, PRTG, HACD3, KRTAP12-3, AL732323.1, MED18,
AC138331.1, AMPD2, LINC02033, ENSG00000237398, SAMM50, TLCD1, MIR765, FIS1, ATXN1, GOT2P6, AC064871.2, ARL15, ATF1, AL049836.2, MKNK1, TBC1D22A, LOC124902105, ASAH2B, RAB30-DT, ADCY2, RNU6-968P, PDE2A, KCND3-AS1, ENSG00000281566, MIR1302-4,
ENSG00000224012, LOC124900560, ENSG00000257193, SNORD115-14, UBXN6, ENSG00000254732, MIR1321, ENSG00000106540, GPATCH2L, ENSG00000270412, ZSCAN12, ENSG00000281880, MAFG, ENSG00000229782, YPEL3, SLA, AC092067.1, GALNS, RNU6-996P, ENSG00000213560, SNORA31, SPTB, AP4M1, NLRC5, LOC105370670,
ENSG00000274086, AC008635.1, AL354919.2, AHNAK2, LACTB2, ENSG00000232220, RN7SKP248, CAV2-DT, LOC119746555, CCM2, RNASEH1, ZNF230-DT, SPG21, GPS1, DEFB125, SNX30-DT, MIER2, ZBED4, WBP4, TIMM17A, RN7SL566P, LINC01809, ZNF584, NDUFA8, SERPINA11,
KIF16B, AC008897.2, VPS33B, ENSG00000215477, H3-3A, EFCC1, GFOD2, ENSG00000219375, RNU5F-4P, RETREG3, ENSG00000279672, OSBPL11, SF1, AC009088.2, KRT6B, ATP6V0D1-DT, BNIP3P23, ALG13, SNRNP27, ELN, TRMT2A, RNA5SP384, ENSG00000271483, DNAAF11P1, NRROS,
HELB, PIGX, ENSG00000269473, BDH1, HUWE1, MTRR, ZBTB6, H2BC7, NBPF14, MIXL1, DPY19L1, CGRRF1, AC008403.3, ENSG00000267063, DBIL5P, SENP3, LINC-PINT, TINF2, UICLM, ENSG00000251489, TUT7, CDCA3, ERG28, AC099550.1, USP11,
JARID2, ATP10A, ENSG00000233524, DUS2, ARHGAP27, ENSG00000279917, RPL36AP41, C5orf24, AC067747.1, AL589923.1, ANKHD1, CPNE8, CTNNA2, MAD2L1, TBCD, AL136115.2, CENATAC, TCF7L1, EEF1A1P26, ENSG00000255292, RNU6-1232P, RPUSD4, MAGED1, PFKM, ENSG00000265758,
ENSG00000224479, UNC45A, RNF216P1, RBM15-AS1, B4GAT1-DT, ENSG00000255703, AC122688.2, AP001085.1, URM1, ENSG00000272277, MED28-DT, ADAMTS1, MBTPS1, RPL7A, ENSG00000199906, KLF17, BCR, COL20A1, COLEC11, ENSG00000228014, FAM20B, FBXW11, ANGPTL2, TXN2, C10orf95,
KRT6A, GDPGP1, RHBDD1, AP001439.1, CLDN10, FOXH1, PES1, ENSG00000232901, FUNDC2, PTH2R, LINC02052, ENSG00000228340, MLXIPL, PPP5D1P, AC093281.1, FTH1P6, TLE1-DT, RNU7-196P, SPOP, SNHG15, Z97989.1, ANTXR1, RNU1-67P, LOC728587, TIGIT,
MSL2, CDC23, SOCS6, ENSG00000272660, SOCS5, LINC02639, AP003068.1, RNU6-1248P, RPS6KA4, ARMH1, ATXN2L, ENSG00000239527, MIF4GD-DT, FBXO34-AS1, OXLD1, PRPF18, ZNF283, AC023906.2, TXNRD3, AC053503.4, LDHC, ENSG00000228801, ENSG00000257252, ENSG00000278237, GTF2F2,
MFRP, MTCO2P4, ENSG00000235734, RHOF, RPL31P4, ENSG00000230865, OTOAP1, ENSG00000283016, SLC25A25, KRT8P17, ENSG00000228350, NDUFB4P3, ZNF114, RNA5SP495, NCBP2AS2, CFAP44, AC093904.1, KLK1, ENSG00000246334, NECTIN2P1, LINC02624, SLC28A3, LINC02671, AC063977.6, DOCK1,
RND3, ENSG00000186152, FANCL, AC018692.1, MIR7973-1, INPP5F, HIBCH, SEMA3F, ENSG00000249795, AC105105.4, LOC647132, UBE2V2, FAM9B, ENSG00000242531, EZR, RBM12B-DT, JPT2, MCFD2-AS1, NFKB2, CPB2, AL662844.4, SNORD25, CTNNA1, CREBL2, RPL31P48,
NANP, YLPM1, GALP, SRSF11, RN7SL541P, AC100801.1, WDR59, RPS27P5, PDIA5, MECOM, EPSTI1, ENSG00000188365, ENSG00000258012, EP300, ENSG00000184844, PARN, ENSG00000235238, HEATR1, KDM1A, ENSG00000283147, ATP5PDP2, C12orf42, NEK4P1, NR1H2, ROPN1B,
VSNL1, ZNHIT3, GPR146, ENSG00000275906, RINL, HSPA1L, BRCA1, ENSG00000249852, FBXO28, ENSG00000255234, RN7SL213P, ENSG00000283196, LINC00301, USP38, ENSG00000257503, TLL2, RFC4, ENSG00000180867, PLXNC1, ENSG00000227063, E2F5, SAMTOR, RNA5SP227, TSNAX-DT, FAR2,
GASK1B-AS1, AR, CEP20, ENSG00000203414, ENSG00000259370, ARL14EPL, ENSG00000128692, HMGN2, AC007686.3, HK3, MAP6D1, TRIM9, RNF115, DNAJC15, AC040170.1, AC002480.2, ENSG00000255508, ARHGAP33, FCRLB, GEMIN2, SYVN1, GLG1, ENSG00000227179, FGF11, ANKRD42,
PSMC4, AL049597.2, HCG20, ENSG00000254800, LEKR1, LOC102723324, TNFRSF14, LINC01291, ENSG00000248397, FLG-AS1, PPP6C, C10orf143, KLK7, TMEM178A, CACTIN, R3HDM1, YTHDF1, METTL2A, COX10-DT, ENSG00000258897, KLK15, BCAR3, SETD3, EMG1, SEMA3A,
RGS12, MAP2K6, TYMP, ENSG00000235489, BMS1P4, ZNF669, POFUT2, DUSP28, KANSL1L, AC018521.6, C1orf105, FUCA1, WEE2-AS1, EIF2AP2, LOC100419447, ENSG00000273432, H2AZ1, RN7SL692P, TMPOP2, ENSG00000216867, AC005725.1, SFR1, DYNC2I1, HDHD2, RNA5SP30,
ITSN2, ENSG00000257359, CDH13, OPA1, CCSER1, HSCB, AL450990.1, SNORD27, LOC105369515, ENSG00000271088, ENSG00000260778, AC106795.3, ENSG00000157306, LOC124907748, OR6C65, LINC02833, HNRNPA3, ENSG00000253370, AC020634.2, CRIP2, GTF3C2, ENSG00000280116, TRAJ31, SYNPO, AC017104.3,
PRORSD1P, CCDC183, AC118553.1, ARNT2, NOA1, ENSG00000177173, HDAC6, TCF4, RAMP1, BNC1, MIR3139, ENSG00000273732, PPP1R11, ENSG00000269181, ENSG00000188646, LINC00871, JAG1, PMM1, AC010632.2, FABP6, ATG9B, STX2, VIRMA, MTCO3P10, PFKL,
AC004461.2, ENSG00000227910, ZGLP1, ENSG00000283332, RN7SL44P, BCAM, MRPL33, GNB2, ENAH, CREBZF, ENSG00000252690, ZNF554, NACC1, PRKAG3, ENSG00000235912, ZNF536, TOX, ETNK1, DLG1-AS1, ENSG00000227709, LOC124904778, CEP104, CDHR1, RNU2-36P, ENSG00000235182
